Organism: Homo sapiens
Source: Probes & Drugs

Targets (62):
- PRKCQ (protein kinase C theta): biochemical pActivity 6.3
- KDR (kinase insert domain receptor): inhibitor; biochemical pActivity 7.92
- RPTOR (regulatory associated protein of MTOR complex 1): cellular pActivity 7.07
- IKBKE (inhibitor of nuclear factor kappa B kinase subunit epsilon): biochemical pActivity 5.8
- SRC (SRC proto-oncogene, non-receptor tyrosine kinase): inhibitor; biochemical pActivity 7.85
- MAP2K2 (mitogen-activated protein kinase kinase 2): biochemical pActivity 6.0
- MLST8 (MTOR associated protein MLST8): cellular pActivity 7.07
- LRRK2 (leucine rich repeat kinase 2): biochemical pActivity 7.2
- FLT1 (fms related receptor tyrosine kinase 1): biochemical pActivity 7.2
- MAP4K2 (mitogen-activated protein kinase kinase kinase kinase 2): biochemical pActivity 6.5
- BCR (BCR activator of RhoGEF and GTPase): biochemical pActivity 7.75
- ALK (ALK receptor tyrosine kinase): biochemical pActivity 6.2
- EPHB4 (EPH receptor B4): biochemical pActivity 6.72
- DAPK3 (death associated protein kinase 3): biochemical pActivity 5.3
- ATR (ATR checkpoint kinase): biochemical pActivity 5.85
- CLK4 (CDC like kinase 4): biochemical pActivity 6.1
- MAPK14 (mitogen-activated protein kinase 14): biochemical pActivity 5.6
- MTOR (mechanistic target of rapamycin kinase): inhibitor; biochemical pActivity 8.0
- MAP2K1 (mitogen-activated protein kinase kinase 1): biochemical pActivity 6.4
- LTK (leukocyte receptor tyrosine kinase): biochemical pActivity 6.8
- PRKACA (protein kinase cAMP-activated catalytic subunit alpha): biochemical pActivity 6.1
- IGF1R (insulin like growth factor 1 receptor): biochemical pActivity 6.4
- HCK (HCK proto-oncogene, Src family tyrosine kinase): inhibitor; biochemical pActivity 8.1
- PRKD3 (protein kinase D3): biochemical pActivity 6.6
- PIK3CG (phosphatidylinositol-4,5-bisphosphate 3-kinase catalytic subunit gamma): inhibitor; biochemical pActivity 5.96
- FYN (FYN proto-oncogene, Src family tyrosine kinase): biochemical pActivity 7.1
- PIK3CB (phosphatidylinositol-4,5-bisphosphate 3-kinase catalytic subunit beta): inhibitor; biochemical pActivity 5.85
- ACVR1 (activin A receptor type 1): biochemical pActivity 7.2
- CLK2 (CDC like kinase 2): biochemical pActivity 6.0
- RET (ret proto-oncogene): biochemical pActivity 8.9
- MAP4K4 (mitogen-activated protein kinase kinase kinase kinase 4): biochemical pActivity 6.2
- MAPK8 (mitogen-activated protein kinase 8): biochemical pActivity 5.6
- MAPK9 (mitogen-activated protein kinase 9): biochemical pActivity 5.9
- MST1R (macrophage stimulating 1 receptor): biochemical pActivity 6.9
- TNK2 (tyrosine kinase non receptor 2): biochemical pActivity 6.4
- TYRO3 (TYRO3 protein tyrosine kinase): biochemical pActivity 6.1
- LIMK1 (LIM domain kinase 1): biochemical pActivity 6.8
- LCK (LCK proto-oncogene, Src family tyrosine kinase): biochemical pActivity 6.8
- PRKDC (protein kinase, DNA-activated, catalytic subunit): inhibitor; biochemical pActivity 7.22
- PIK3CA (phosphatidylinositol-4,5-bisphosphate 3-kinase catalytic subunit alpha): inhibitor; biochemical pActivity 7.28
- ABL1 (ABL proto-oncogene 1, non-receptor tyrosine kinase): inhibitor; biochemical pActivity 7.74
- JAK2 (Janus kinase 2): biochemical pActivity 6.0
- MARK3 (microtubule affinity regulating kinase 3): biochemical pActivity 6.1
- ROCK1 (Rho associated coiled-coil containing protein kinase 1): biochemical pActivity 6.7
- GSK3A (glycogen synthase kinase 3 alpha): biochemical pActivity 5.7
- BTK (Bruton tyrosine kinase): biochemical pActivity 5.8
- PRKAA1 (protein kinase AMP-activated catalytic subunit alpha 1): biochemical pActivity 5.6
- EGFR (epidermal growth factor receptor): inhibitor; biochemical pActivity 6.59
- CDK8 (cyclin dependent kinase 8): biochemical pActivity 5.9
- CDK5 (cyclin dependent kinase 5): biochemical pActivity 5.9
- TAOK1 (TAO kinase 1): biochemical pActivity 5.6
- FGFR1 (fibroblast growth factor receptor 1): biochemical pActivity 7.0
- MAP4K5 (mitogen-activated protein kinase kinase kinase kinase 5): biochemical pActivity 5.9
- PDGFRA (platelet derived growth factor receptor alpha): inhibitor; biochemical pActivity 8.7
- PTK2 (protein tyrosine kinase 2): biochemical pActivity 5.9
- PIK3CD (phosphatidylinositol-4,5-bisphosphate 3-kinase catalytic subunit delta): inhibitor; biochemical pActivity 6.82
- CSNK1A1 (casein kinase 1 alpha 1): biochemical pActivity 7.4
- PDGFRB (platelet derived growth factor receptor beta): biochemical pActivity 6.4
- ROCK2 (Rho associated coiled-coil containing protein kinase 2): biochemical pActivity 7.4
- PI4KB (phosphatidylinositol 4-kinase beta): biochemical pActivity 7.22
- PAK4 (p21 (RAC1) activated kinase 4): biochemical pActivity 6.2
- CSF1R (colony stimulating factor 1 receptor): biochemical pActivity 6.4

Compound: PP-121
